Organism: Homo sapiens
Source: Harmonizome dataset GWASdb SNP-Phenotype Associations
Set type: phenotype
Association: gene-phenotype associations by manual GWAS curation
Measurement: genetic association by data aggregation from genome-wide association and other genetic association studies

Genes (7):
- SLC39A11 (solute carrier family 39 member 11)
- ST6GALNAC3 (ST6 N-acetylgalactosaminide alpha-2,6-sialyltransferase 3)
- TBC1D9 (TBC1 domain family member 9)
- WWOX (WW domain containing oxidoreductase)
- MGAT5B (alpha-1,6-mannosylglycoprotein 6-beta-N-acetylglucosaminyltransferase B)
- NPAS3 (neuronal PAS domain protein 3)
- DPYSL2 (dihydropyrimidinase like 2)

Set: intestinal bleeding
Bleeding from the intestines. (Human Phenotype Ontology, HP_0002584)
Link: http://jjwanglab.org/gwasdb/gwasdb2/gwasdb2/go_trait/HP:0002584
